Inward rectifier potassium channel Kir3.3 (KCNJ9)
Therapeutic Target Database, literature-reported target

Gene: KCNJ9
Synonyms: Potassium channel, inwardly rectifying subfamily J member 9; Inward rectifier K(+) channel Kir3.3; GIRK3; GIRK-3; G protein-activated inward rectifier potassium channel 3
Class: Inward rectifier potassium channel
Function: This receptor is controlled by G proteins. Inward rectifier potassium channels are characterized by a greater tendency to allow potassium to flow into the cell rather than out of it. Their voltage dependence is regulated by the concentration of extracellular potassium; as external potassium is raised, the voltage range of the channel opening shifts to more positive voltages. The inward rectification is mainly due to the blockage of outward current by internal magnesium (By similarity).

Drugs by highest clinical status
Investigative: PIP2 (activator)
